human papillomavirus 67: curated Gene Ontology annotations
Source: UniProt-GOA
Evidence codes: IPI physical interaction

protein binding (molecular function, GO:0005515)
- E6 (Protein E6): enables, IPI with UniProtKB:P78352 PMID:36115835; enables, IPI with UniProtKB:Q12959 PMID:36115835; enables, IPI with UniProtKB:Q15700 PMID:36115835
